# Atypical Lobular Breast Hyperplasia

Organism: Homo sapiens
Source: DisGeNET, all sources
Class: Neoplastic Process

Score below 0.1, mostly text-mined (11):
ANXA6, BRCA1, DDX5, ESR1, FCER2, IGH, PIK3CA, BCL10, KHDRBS1, POLD3, GATAD2B

UMLS: C1368920
